# peptido-conjugates in tissue regeneration biosynthesis

Organism: Homo sapiens
Source: Biocyc, Enrichment Map gene sets

Genes (8):
GGT5, ALOX15, GPX4, LTC4S, ALOX5, GSTM4, ALOX12, DPEP1

Identifier: PWY-8355
